# dolichol-linked oligosaccharide biosynthetic process

Organism: Aspergillus nidulans FGSC A4
Source: Gene Ontology annotations
Aspect: biological process
Evidence codes: IBA biological aspect of ancestor; IEA electronic annotation; ISS sequence or structural similarity

The chemical reactions and pathways resulting in the formation of dolichol-linked oligosaccharide, usually by a stepwise addition of glycosyl chains to endoplasmic reticulum membrane-bound dolichol-P.

Genes annotated directly (1):
- alg8: involved in, IBA; IEA; ISS

Genes annotated directly: involved in, IBA; IEA (4):
- ANIA_05725 (alpha-1,2-mannosyltransferase ALG11)
- ANIA_04071 (putative 3-oxo-5-alpha-steroid 4-dehydrogenase)
- ANIA_05736 (glycosyltransferase family protein)
- ANIA_07715 (dolichyl-phosphate beta-glucosyltransferase)

Genes annotated directly: involved in, IEA (5):
- alg10 (dolichyl-P-Glc:Glc(2)Man(9)GlcNAc(2)-PP-dolichol alpha-1,2- glucosyltransferase)
- alg3 (dolichyl-P-Man:Man(5)GlcNAc(2)-PP-dolichol alpha-1,3-mannosyltransferase)
- ANIA_05888 (UDP-N-acetylglucosamine--dolichyl-phosphate N-acetylglucosaminephosphotransferase)
- ANIA_07425 (uncharacterized protein)
- cwh41 (mannosyl-oligosaccharide glucosidase)

Genes annotated directly: involved in, IBA (5):
ANIA_04947, ANIA_06992, ANIA_11234, ANIA_06874, ANIA_04864

Identifier: GO:0006488
Synonyms: dolichol-linked oligosaccharide anabolism; dolichol-linked oligosaccharide biosynthesis; dolichol-linked oligosaccharide formation; dolichol-linked oligosaccharide synthesis; N-linked glycan precursor biosynthesis; N-linked glycan precursor biosynthetic process
Parent terms: is a carbohydrate derivative biosynthetic process; part of protein N-linked glycosylation
